Disease: pheochromocytoma/paraganglioma syndrome 3
Species: Homo sapiens
Database: Rat Genome Database disease ontology annotations
Description: A paraganglioma characterized by the development of neuroendocrine tumors, usually in adulthood that has material_basis_in heterozygous mutation in the SDHC gene.
Identifier: DOID:0061218
Synonyms: extraadrenal pheochromocytoma and cervical paraganglioma; familial extraadrenal pheochromocytoma; familial glomus tumors 3; hereditary extraadrenal paragangliomas; Paragangliomas 3; PGL3
Parent terms: is a Hereditary Paraganglioma-Pheochromocytoma Syndromes
Evidence codes: EXP inferred from experiment; IAGP association of genotype and phenotype

Genes annotated directly (2):
- SDHB (succinate dehydrogenase complex iron sulfur subunit B): IAGP from ClinVar PMID:11404820; IAGP from ClinVar PMID:11897817; IAGP from ClinVar PMID:12000816; 24 more
- SDHC (succinate dehydrogenase complex subunit C): EXP from CTD; IAGP from ClinVar; IAGP from OMIM; 17 more
